Gene list: Gata1-Fog1-MeCP1 complex
Species: Homo sapiens
Database: Harmonizome dataset CORUM Protein Complexes
Link: http://mips.helmholtz-muenchen.de/genre/proj/corum/complexdetails.html?id=2750
Set type: protein complex
Association: protein-protein complex associations from curated complexes
Measurement: association by literature curation

Genes (13):
- MBD3 (methyl-CpG binding domain protein 3)
- MTA1 (metastasis associated 1)
- RBBP4 (RB binding protein 4, chromatin remodeling factor)
- MBD2 (methyl-CpG binding domain protein 2)
- GATA1 (GATA binding protein 1)
- CHD4 (chromodomain helicase DNA binding protein 4)
- HDAC1 (histone deacetylase 1)
- MTA2 (metastasis associated 1 family member 2)
- HDAC2 (histone deacetylase 2)
- ZFPM1 (zinc finger protein, FOG family member 1)
- RBBP7 (RB binding protein 7, chromatin remodeling factor)
- GATAD2B (GATA zinc finger domain containing 2B)
- MTA3 (metastasis associated 1 family member 3)
